Set: accessory entopeduncular nucleus (post-migratory)
Species: Mus musculus (genes given as human orthologs)
Database: Harmonizome dataset Allen Brain Atlas Adult Mouse Brain Tissue Gene Expression Profiles
Set type: tissue
Association: gene-tissue associations by differential expression of gene across tissues
Measurement: gene expression by in situ hybridization

High expression (528):
CMC1, RABGAP1L, PCDHB3, WWOX, BUD23, PITX2, CASQ1, YTHDF3, DYNLT1, DCLK1, MPHOSPH9, KCNH6, C11orf52, GTPBP10, MOV10L1, JAG1, UBE3D, DUOX1, IGHMBP2, LENG1, ECHDC1, PWWP2B, CPLANE2, ABRA, DCLRE1C,
KLHDC9, MYL6B, ATXN7L2, NEUROG1, TSKS, IL12B, VASH2, CFTR, ICAM4, TIMM9, HYCC1, OR4K1, ALX4, NSMCE3, RAI1, RHCG, VSX1, SRFBP1, HTR2C, ADAD2, L3MBTL1, TOR1B, CEP192, TMEM102, SEMA4D,
USP13, SPNS3, ARV1, CAVIN3, OR51I1, TOPBP1, CENPL, VIRMA, CHAF1A, ARL14EPL, GARRE1, THAP4, PLEKHA3, COX7A2L, SPIRE2, TMEM179B, SHD, WDR1, HAGH, NPM2, MME, IGSF6, KATNIP, SKIC3, WDR37,
ENO3, TPGS1, RFT1, CRELD2, CYP2U1, WNT3A, NOP14, TPRG1, RNF24, CEND1, RSL24D1, BCOR, HSDL1, BPIFB3, ACTRT3, AREG, SLC6A3, TBXAS1, BRIX1, CGA, CEP250, FBXO9, P2RX1, RRS1, FCN1,
MYPOP, OR5A1, C1GALT1C1, TVP23A, FLII, CNPY3, DHRS13, CARF, SLC45A4, XKR6, MRPL57, DTNB, ZNF513, MTIF3, SNX15, AXDND1, HHIPL1, NCAPG, PPP2R3A, LIX1, CLPTM1L, TMEM181, DDX27, RASL12, CSE1L,
KANSL3, SNRPA1, FAABTP, HEBP1, SEC31A, WDR86, CDK15, GNG2, DAZAP2, RETREG1, ABCF1, TBC1D2, SERPINE1, TACC3, IGSF10, TONSL, POLR3D, BORA, ATP9A, PKDREJ, SUPV3L1, VAMP4, NUDT1, ZNF235, BATF,
OR10V1, AZI2, PCYT2, PQBP1, GCGR, FGF17, AZGP1, TNFRSF14, DPAGT1, TRMT10B, ERGIC2, ST6GALNAC1, ANKRD1, CPA2, SHISA4, KLHL25, TEPSIN, CBFB, CBX1, SKA2, NTMT1, ABCA1, ZIC4, YWHAQ, LRRTM4,
EXOC3, COLGALT2, MPV17L2, ACE2, VWC2L, EIF4E3, SACK1G, POLE3, PLEK, RHOF, MVK, EED, MEA1, CTPS1, RNASEH2C, TEAD4, AGMAT, ARHGEF18, SLC7A6, ASF1A, TMEM167B, GCDH, PARP3, TMEM243, ATP6V1H,
NYAP1, TOP1MT, ZSCAN21, SFXN1, BMPER, PRDM15, TMCO6, SGCA, HCRT, SGF29, RAP1GAP2, ZFP92, TMOD2, ZCCHC4, UBE2W, STKLD1, RBBP9, DSC1, CHLSN, S100G, FLNC, EPHB2, CCR5, RNF151, BLOC1S6,
FUNDC2, TAB3, LRRN4CL, VAMP2, ALDH1A1, GAPDHS, DPH2, HAGHL, DMGDH, ADAMTS5, RP9, PYCR2, TMC2, RIOK2, PKD2, TIMP2, HOXC11, PCDHB16, VMO1, TCF7L1, CDC42EP2, CHORDC1, MOS, ASPRV1, BPI,
RANBP17, XIRP2, GTSF1, UNCX, IL40, WWTR1, ZNF790, SMIM1, ALG8, ORC3, SEMA3F, SIMC1, KLHL1, NTSR1, USP51, CHD5, TPMT, AMTN, ACACB, GDF2, RBM46, PPARA, ZFHX4, CNBD2, DACH2,
SFTPD, SQSTM1, MOGS, BPGM, ARSK, TRIM54, SEMA3D, FTO, CSRP1, ACOT1, ZSCAN10, CALR, RAB8A, MIEF2, CADM4, ALG5, PSCA, OSBP, FN3K, TTC1, TOR1AIP2, TSPAN2, MRPL12, ZFAT, OTX1,
FGF5, TMC3, LOXL3, HIPK4, MRPL21, KRTAP15-1, RNF8, BPIFB1, LHFPL4, PRPF19, RDH14, EPHB1, SPRYD7, ENTPD7, CEP290, TEDC2, TESMIN, LBH, RPF1, SNORC, ICAM1, ZNF48, SLC35E1, ARMCX3, CBY1,
PDCD11, LZTS2, VWCE, KLRG2, PPP2R2D, NANOS1, REM2, UGT1A4, SNCAIP, CENPK, GDNF, IL12RB1, AFP, GUCY2C, ELP5, MAPK9, SUN5, GAREM2, AKT1S1, KATNAL1, MATR3, TRDMT1, C14orf39, CEP41, KLRG1,
SNU13, ANAPC11, TWNK, CCR4, SPATS1, CDK1, PIK3R2, PHKG2, LDHC, FAM221A, G3BP2, MYBL2, GEMIN8, DDC, EZH2, CDK2, TRNT1, TMEM132C, SLIRP, DNAH14, PEPD, SPIN1, MRTO4, TAF1, CBY2,
CCR2, NFATC2, IL1B, GFY, WRAP73, ANAPC1, SYMPK, INO80C, OXTR, POLD1, CLEC4M, TP63, FLVCR1, ITPRIPL1, MAPK8IP1, SLC29A3, NSUN2, THEM5, TRIM26, SCOC, FAT1, PCDH11X, CFAP206, PFKP, SOCS5,
COL11A2, LAP3, ANGPTL4, HABP2, LOC390937, NELFB, PLEKHB2, LAMP2, TRIM59, SREBF2, GFRA4, DVL2, SOWAHD, POLE, CKAP4, TENT5A, GABRP, DNAJA3, TNRC6A, NEUROG3, HTRA4, MSR1, DEPDC5, RNASE13, PUF60,
BFAR, VWA5B1, SLC35F2, DNAJB8, GAST, PTPN21, DMBT1, CNOT10, OAZ1, ASXL3, C6orf15, MINDY2, GRINA, ABCA9, SH3TC2, MRE11, SMIM23, AGK, IL17RB, ZGRF1, OR11L1, ZNF704, CCDC22, EGLN3, COL24A1,
EHMT2, PI15, EFEMP2, UBE4A, SRSF11, TMEM120A, BTNL9, TMEM179, DES, ZNF250, LOC100129361, DGAT1, TRIM31, ADRA2A, SLC7A2, GPC5, MAGEA10, SYNJ1, CWC25, SH3RF2, TREML2, SLC35C1, BDKRB1, STAR, PRPF8,
LRRC24, TXLNA, ZNF408, GPR158, ALDH1L1, CABYR, TBL3, EXOC3L1, C1orf174, PHF8, PCDH20, TFAP2E, C1orf53, AP4B1, GTF2A1L, CHML, NTNG2, IL10, TDRD9, MADD, MYH3, SLC37A4, JARID2, BBS5, NPC2,
RALGDS, NTS, GKAP1, ZBTB48, TAC1, SS18L2, ELMOD1, ZNF593, GPSM1, AKAP8, HGSNAT, TNFRSF17, DDX24, CLMP, C19orf81, FADD, PROX2, SEC11A, WIPI1, CPVL, DRD3, RGL2, EXOC3L4, IL9R, BNIP2,
CYP2F1, ZSCAN12, CATSPER2

Low expression (481):
B3GNT7, SMAGP, GSAP, RNF7, TATDN3, CRACR2A, CCDC39, DRC10, CENPN, CENPH, GARIN5A, ARL11, FOXD1, PCGF5, UBTD2, OR1D2, GALC, EBF1, GREB1L, CIMAP1A, DAO, PDIA2, C11orf86, COL27A1, GCA,
ZCCHC3, RSPO2, DNASE1L1, CEBPE, PGM2, TBX10, TMEM217, AK9, CD79A, MFSD11, MORC4, FREM2, LY6G5C, CNOT8, APOH, CIMIP2B, KRT80, SALL3, WASF1, NUBP2, C1QTNF9B, SUOX, TCHHL1, LTC4S, GRPEL2,
FAM124A, ANKEF1, NUP153, RNF41, CFL1, NDUFAF8, PYCR1, C11orf96, SLC35D1, MYL1, DRC11, CCDC134, SYCP2, SGO1, ZDHHC16, AP5B1, MPP7, MAP3K19, RALGAPB, ZCWPW1, TESK1, PAQR6, ZNF180, PSMD8, C19orf18,
OTOG, SFTPC, SMTNL2, FOXN2, TTC38, MC3R, GTSF1L, GIPR, ZNF277, RAI14, TRIO, SIRPB1, CASP2, B3GALT1, PCLAF, ZNF473, CASP16P, NFIA, PDAP1, SMOC2, FAM227A, F13A1, DBT, UBE2U, INSM2,
PIK3CB, ATP5MC1, KCP, C20orf173, SPPL2C, COL5A3, IGF2R, TAF9B, COG4, ELF3, SLC46A1, LPP, HSD3B1, SEPHS2, ABTB1, PEX11B, LYAR, TAAR2, TERB2, CNST, BTBD9, AGXT2, PLCB3, C8G, NMNAT1,
TEKT5, DNAAF6, TUBGCP4, DMP1, NFYA, GSC, STOM, RPP25L, GATC, BSND, BYSL, AP3B1, CHERP, NPAS4, STX19, NPVF, PHETA2, TOM1L1, MAP3K8, PHF3, CCR8, SSMEM1, CLCN1, ACVR2A, MMP28,
CYB5R4, STAP2, KDM5C, PFDN4, CD46, RBBP4, CCDC138, C5AR2, ASB5, NAGPA, CHTF18, GLRX2, B3GNT2, SLCO6A1, MESP2, TMEM178A, IL6, PRKAA2, PACRG, LYSMD3, CSGALNACT1, MYO1E, NUMBL, RHOC, TAF5L,
PPP1R3D, RECQL5, KLRB1, COX6A1, OTC, HDGFL2, HSPB6, MSRB3, CCDC117, HOXD4, HOXB1, RIGI, GDF9, ARHGAP30, HNRNPF, POLL, RFX6, DZIP3, MAP2K2, PINX1, SOCS3, MLF1, PRKX, VPS36, FZD2,
FGD5, LRRK1, ICE2, PCDHA2, FSIP1, ARL8A, METTL18, PRDM16, SPOPL, WFIKKN1, TAS2R38, LEO1, SDAD1, ADAMTS12, CCDC180, CYP2C18, ADGRG4, PALM3, PDX1, TBC1D21, PPP1R3B, SEMA3G, METTL3, SLC46A2, BLOC1S5,
FIRRM, POLR2E, DTL, DOCK8, ZNF665, LPAR6, TNFSF8, MAST3, ZNF780A, PSEN2, VPS26B, WDR12, ARHGEF28, ADAMTSL2, UTRN, CHST14, LRP2, HEBP2, IL1RAPL2, PGC, ABCA12, ATF6, SCN3A, DYNC2LI1, ATL2,
CORO2B, EPO, LAYN, LAPTM4B, PNLIPRP2, GAS2L1, MOB1B, PRPF38B, ANAPC7, C11orf91, PLK5, FUT2, ZNF467, TAS1R1, HMOX1, PLPP4, ITGB5, GFOD1, CIB4, MYBPH, MRPS18C, GRB14, TEX36, C22orf23, INSC,
NMUR2, FIBCD1, STON2, CEP20, CEP55, RARB, MIDEAS, ASH1L, CABLES1, EXD1, ZBTB35, ROS1, DYTN, RFXANK, ZNF292, DAND5, UBQLN3, NANOG, NANOS2, OLFM4, PLPPR4, DDIAS, CCL11, SFRP1, H1-0,
IFNGR1, APBB1, ZRANB3, OR56A4, ASPM, MFSD12, TEX44, RPP25, COA4, ZSWIM2, KL, ID2, SCN7A, DENND3, OTOP2, VPS13C, PRSS45P, NMU, MYO9B, LAT2, CBLN3, CHM, FAM217B, ARHGAP32, PCGF1,
CCDC80, MYOD1, MUSK, SARDH, GTF2A1, CYP3A7, MORN5, ETFB, SLC35D3, MRPL40, EMC2, DNAH11, IAH1, SLC35F3, POLR2G, CFB, GEMIN6, MTRFR, CHST15, GMPPB, CHEK2, GATA3, SNRNP35, PRMT6, LRRC71,
STK32B, MANSC4, CTDP1, TRPC7, STARD8, SAFB, AMBN, OR8D4, AGBL1, CIB1, C9orf43, ATP6V0A4, ALPK3, TRIM28, GNAI3, CGGBP1, YPEL2, RNFT2, EID2B, SCARB1, PRPH2, NHLRC3, CCDC154, ZSCAN30, ARHGAP33,
RHOT1, C1orf21, CTNS, MAST4, ZKSCAN5, EML1, KRT73, SYCE3, MAPK4, HGS, RYBP, SESTD1, CCNY, AMIGO3, CCDC27, TSGA10, ANKRD34A, PUDP, PRSS38, DESI2, RCOR2, CD72, FAM81B, IL1R2, ERCC6L,
SLC71A2, ZBTB49, DENND2C, LRRC10B, DLGAP5, SLC30A1, PHEX, XKR5, CSPP1, B3GAT3, OR51I2, KRT84, CD53, AOC3, SLC39A6, SHLD1, TNNT2, DYNC2I1, TOM1, RAB28, DCAF11, DNTTIP2, SLC27A5, NLRP5, C12orf57,
GM2A, TMEM97, JHY, SH2D1A, C4orf17, ZBTB7C, DHX35, ATF5, TRAT1, SPACA9, TSEN34, LEP, UBE2C, OTOP3, SLC7A8, NCCRP1, EPB42, ODAM, RPRM, PSTPIP1, ZBTB37, ZNF780B, GRXCR1, ROCK1, PCP4,
IQCK, MNT, CTXN2, GDF10, BAIAP2L2, PDIA3, GTF3C4, DPP3, IL2RA, OR52J3, ING2, NDUFA7, CRACR2B, C16orf46, EMD, NRAS, PCYT1A, PSMD12, MARCHF3, GRM2, NHLRC2, PLAC8L1, BHLHE40, PPP1R2, HAO2,
ZNF606, PIM1, TRMT61A, XKR7, ATP1A1, PLPP5
